Organism: Homo sapiens
Source: miEAA, miRTarBase mature

microRNAs (1):
hsa-miR-26b-5p

microRNA set: CBLC
